# Hermansky-Pudlak syndrome 1

Organism: Drosophila melanogaster
Source: Alliance of Genome Resources disease annotations
Evidence codes: IEA electronic annotation

A Hermansky-Pudlak syndrome that has material basis in homozygous or compound heterozygous mutation in the HPS1 gene on chromosome 10q24.

Associated genes (3):
- HPS1 (Hermansky-Pudlak Syndrome 1): implicated via orthology, IEA based on HPS1 (Hsa), Hps1 (Mmu)
- Rab27 (Rab27): implicated via orthology, IEA based on Rab27a (Mmu)
- g (garnet): implicated via orthology, IEA based on Ap3d1 (Mmu)

Identifier: DOID:0060539
Synonyms: albinism with hemorrhagic diathesis and pigmented reticuloendothelial cells; delta storage pool disease; HPS1; HPS1-RELATED CONDITION
Parent terms: is a Hermansky-Pudlak syndrome; is a Albinism
